Organism: Homo sapiens
Source: miEAA, miRWalk GO mature

microRNAs (17):
hsa-miR-130b-3p hsa-miR-125a-5p hsa-miR-196a-5p hsa-miR-192-5p hsa-miR-221-3p hsa-miR-335-5p hsa-miR-150-5p hsa-miR-186-5p hsa-miR-10a-5p hsa-miR-19b-3p hsa-miR-215-5p hsa-mir-186 hsa-miR-16-5p hsa-miR-21-5p hsa-miR-26b-5p hsa-miR-155-5p hsa-miR-204-5p

microRNA set: GO0033198 response to atp
